# EDA

Organism: Homo sapiens
Source: Enrichr library BioPlex 2017
Set type: proteins that physically interact with the named protein or belong to its complex
Resource: http://bioplex.hms.harvard.edu/

Genes (48):
- AHCYL1 (adenosylhomocysteinase like 1)
- ALG5 (ALG5 dolichyl-phosphate beta-glucosyltransferase)
- AP3B1 (adaptor related protein complex 3 subunit beta 1)
- AP3B2 (adaptor related protein complex 3 subunit beta 2)
- AP3M1 (adaptor related protein complex 3 subunit mu 1)
- AP3M2 (adaptor related protein complex 3 subunit mu 2)
- APLNR (apelin receptor)
- C3AR1 (complement C3a receptor 1)
- C5AR2 (complement C5a receptor 2)
- CHRNA3 (cholinergic receptor nicotinic alpha 3 subunit)
- CHRND (cholinergic receptor nicotinic delta subunit)
- CIZ1 (CDKN1A interacting zinc finger protein 1)
- CRTAP (cartilage associated protein)
- CWC22 (CWC22 spliceosome associated protein)
- CWC27 (CWC27 spliceosome associated cyclophilin)
- CXXC1 (CXXC finger protein 1)
- ENTREP3 (endosomal transmembrane epsin interactor 3)
- EVA1C (eva-1 homolog C)
- FSHR (follicle stimulating hormone receptor)
- GABRA3 (gamma-aminobutyric acid type A receptor subunit alpha3)
- GDPD5 (glycerophosphodiester phosphodiesterase domain containing 5)
- GPM6A (glycoprotein M6A)
- GPR21 (G protein-coupled receptor 21)
- HTR3C (5-hydroxytryptamine receptor 3C)
- IL9R (interleukin 9 receptor)
- KBTBD7 (kelch repeat and BTB domain containing 7)
- LNPK (lunapark, ER junction formation factor)
- MLLT3 (MLLT3 super elongation complex subunit)
- MMP2 (matrix metallopeptidase 2)
- NAF1 (nuclear assembly factor 1 ribonucleoprotein)
- OSBPL8 (oxysterol binding protein like 8)
- P3H1 (prolyl 3-hydroxylase 1)
- P3H2 (prolyl 3-hydroxylase 2)
- PCDHAC2 (protocadherin alpha subfamily C, 2)
- PNN (pinin, desmosome associated protein)
- PTGIR (prostaglandin I2 receptor)
- SETD1A (SET domain containing 1A, histone lysine methyltransferase)
- SLC39A4 (solute carrier family 39 member 4)
- SLC39A8 (solute carrier family 39 member 8)
- SLCO6A1 (solute carrier organic anion transporter family member 6A1)
- SRP9 (signal recognition particle 9)
- SRRM2 (serine/arginine repetitive matrix 2)
- TEX264 (testis expressed 264, ER-phagy receptor)
- TNRC18 (trinucleotide repeat containing 18)
- UBR4 (ubiquitin protein ligase E3 component n-recognin 4)
- UBTF (upstream binding transcription factor)
- VMA21 (vacuolar ATPase assembly factor VMA21)
- ZACN (zinc activated ion channel)
